Organism: Homo sapiens
Source: Enrichr library DisGeNET
Set type: genes associated with a disease
Resource: https://www.disgenet.org

Genes (392):
STAT5B CXCR2 PARP9 KLF2 TMED2 IGF2R GATA6 TRPC6 NKX2-1 PLG PWAR1 CFTR VCAN APEX1 CXCL5 MIR1343 BUD23 CXCL8 ADORA1 CCNO LCN2 CCR3 AP1S2 CCL5 MID1
ABCG1 P2RX5 AGER TERT CTSD USO1 TWIST1 CYP1A1 TNFRSF1A IRX1 FEV EGFR F2R TNF CLEC4D CTSH HNRNPA2B1 GC BRS3 SERPINB1 SCGB1A1 MUC5B IL18 CXCR3 OSM
ELANE COPA CX3CL1 CRIPTOP6 ABCA3 ELN MIF MTOR RETNLB DYNLRB1 INTS4 MMP2 PTH1R FGF10 ABO SFTPC FAM13A MARS1 P2RX1 IRF1 MCAM PDGFA SEC14L2 APIP MUC5AC
VEGFD ODAD1 TRIM72 ADGRE5 NXF1 FOXA2 CHI3L1 CXCL2 DYM GSTO1 MBD2 LCK LDHC IFRD1 CCR1 GFER TPPP IL33 IFNA13 ADA IL15 ADIPOQ P2RX2 ADORA2A SLC26A9
MYLK SLC27A5 FOXA3 FN1 ENG CTSK DVL3 SFTPA1 SSTR4 DECR1 P2RY2 TSC2 SERPINA13P SERPINA3 NOS3 ALDH2 PDE4A CSF3 IFNA1 XRCC6 HOXA9 DDR1 PRKCD PI3 MAPK3
KLK3 METAP2 COPD EZR CCR5 UNC119 SERPINE1 IL12B JUNB IL17F TLR2 AHR P2RY1 NLK SLC9A3 SARS1 RASSF1 KCNQ1 ADRB3 SLC6A14 CCN4 CCL18 PTK2 C3AR1 LPAR6
PDGFRA BPI FST DPP4 NR3C1 IRX2 IL1B CD44 CEACAM6 NRSN1 RUNX1 HPGDS OSCAR CDKN1A YY1 PRTN3 IL4 MBL3P TGFA LPAR2 CCN2 HDAC3 PTGS1 VIM IFNGR1
COL3A1 UCN3 HIF1A PLA2G2A CRHR2 ADRA2B CEACAM7 MOK HMOX1 GLA CD9 MBL2 CDKN2A P2RX3 NR1I2 CXCR1 SCNN1G MT-CO2 A2M IGF1 JUN MT-CO1 SERPINA1 SCLC1 MIR21
SHH FOS SFTPA2 ITGAE SEMA3B PTHLH SFTPD PLA2G6 INSR MMP1 CRP SIRT1 IL10 DHPS IL6 NPNT PCSK5 WNT3 TSLP CREB1 PSG2 POMC EGF APC MEFV
HARS1 CDK9 FGF7 SOD2 CTNND2 PRKDC CLEC4E CXCL10 BMP4 TFF1 CD274 IL13 DNASE1 PTEN FCN1 ADRA1A CAT THAS GABPA KRAS MMRN1 STRA6 SHOX2 KIT F2
TSC1 TLR5 CHP1 CHIT1 CYP2C9 SPRY2 SIRT1-AS PRKN FLNA CTSS SLPI BCL2 GSTP1 FCGR1A SPRR2A NFKB1 SPP1 GPR42 IFNGR2 ACE2 ITGA3 LUM SLC2A1 CBLL2 PLF
SCNN1A GZMA P2RX6 RENBP TLR3 FOSB RPL32 MMP7 IL32 HMGB1 GSN AP3B1 CXCR4 KEAP1 CSF2 NQO1 IL5 IL1A SCNN1B JUND GSTT1 NOS2 LTA IL9 TERC
CRISPLD2 NFE2L2 GSTM1 CTSB CXCR6 P2RX4 MUL1 GPX3 MPO SLC11A1 BST1 IL33R NFKBIA PPARG CTSC IFNB1 STIM1 GADD45G ADGRG6 ACD CAMP TGFB1 GPX1 F2RL1 NHERF1
CEACAM3 IL16 FLNB EEF1A2 VDR HSPD1 MMP9 PTGS2 AREG ISG20 EGR1 NPSR1 TLR4 IL2RA MARK2 GREM1 CXCL1 IRX3 ACE EDN1 BECN1 VEGFC CEL ADRB2 AFF4
STAT3 BPIFB1 PLA2G1B NLRP3 C5AR1 CEACAM5 VEGFA GCLC IREB2 SFTPB WT1 EDNRA TP53 P2RX7 TRAF1 ACKR3 NAT2 IRX5 IGF1R ITGAL CCL2 IL1RN TNFAIP6 EHF TINF2
GLRX LILRB3 BDKRB2 BPIFA1 STC1 MMP8 BIRC3 CTSG FOXF1 GPRC5A EDNRB HGF PTPN1 SLC52A2 ANXA1 IFNG TFF2

Set: Lung diseases
